Organism: Rattus norvegicus
Source: Alliance of Genome Resources disease annotations
Evidence codes: IEA electronic annotation

Associated genes (1):
- Lrp4 (LDL receptor related protein 4): implicated via orthology, IEA based on LRP4 (Hsa)

Disease: Cenani-Lenz syndactyly syndrome
A dysostosis characterized by syndactyly, malformation of the forearm and lower limb bones, renal hypoplasia or aplasia and that has material basis in homozygous or compound heterozygous mutation in the LRP4 gene on chromosome 11p11.
Identifier: DOID:0090015
Synonyms: Cenani-Lenz Syndactyly; Cenani syndactylism; CLSS; syndactyly, Cenani-Lenz type; Syndactyly type 7; syndactyly type VII
Parent terms: is a syndactyly; is a dysostosis; is a genetic disease
